Organism: Homo sapiens
Source: ChEA3 tissue library, all tissues
Content: genes co-expressed with the factor in samples of this tissue

Co-expressed genes (300):
RP3-395C13.1 N4BP2L1 OGT MCFD2 PLSCR4 HTR6 CAPZA2 BCKDHB LRRC70 SRSF11 TUBGCP6 RAD17P1 NAB1 ATM ATP8B4 ESRRAP2 SMG1 MBLAC2 MAN2A1 DDX17 NLRC5 AHSA2P WASH5P DENND2D BTG1
OCM BTAF1 CTD-2544L4.1 RP11-488L18.4 GIMAP5 LNPEP PDE7A WDR11 IKZF1 OTUD4 NFAT5 IBTK RP4-800G7.3 CYTH1 TMC8 RP11-407P18.1 AC013264.1 ARHGEF1 DOCK2 DGKA TCF7 DDHD1 KDM3A DOCK8 SPG11
TXNIP CCDC73 LENG8 RBL2 VPS13C MBNL1 PTPRC VPS13D AKAP13 RASGRP2 PTAR1 CALML4 AKNA ADCY7 H2AZP6 ERN1 CCR6 CHD2 DOCK11 GOLGA8A ZSCAN1 RASAL3 GVINP1 JUNB EIF3M
MACF1 WIPF1 KLF13 CYLD PIK3IP1 UBR4 FCMR NAAA KHDC4 ETS1 CFLAR TEP1 BTN3A1 FYB1 DNHD1 RNF213 IKZF3 CXCR4 PLCB2 RP11-298A10.2 MCL1 STK4 RAD17 DOCK10 ARHGAP45
SRRM2 MPP7 TMC6 GIMAP1 NLRP1 USP24 TRAPPC10 TTLL3 SRSF5 SP3 RESF1 CXorf65 RASA3 STAT6 SUN2 BIRC6 RBM33 PHF21A ARHGAP30 INPP4A RP11-705C15.2 STAT5B C11orf21 RNF169 MYCBP2
ZAP70 NR2C2 LDLRAP1 PCNX1 NUFIP2 CDC42SE1 PLEKHA2 NCKAP1L KHNYN ARHGAP4 KDM7A MLLT6 TRAF3IP3 NAIP FMNL1 SSH2 ITK CMTM8 PILRB HACE1 SMG1P1 KAT6A SMCHD1 SLC12A6 BLTP1
RHOH TESPA1 SLC9A9 GOLGA8B NKTR IL10RA PARP14 AMY1A RICTOR DDX5 ITGAL HCLS1 SF3B1 ERBIN CASP8 CCNL2 RNF166 CCNT2 PSTPIP1 MAP3K1 ZKSCAN8 TMEM63A RIPOR2 DENND1C TGOLN2
AP000797.2 CTB-133G6.1 UTRN LEF1 BTG2 HERC1 PARVG GPR174 CD6 EMB AGFG1 BRWD3 NLRC3 CYTIP NSUN5P1 CIITA PIK3CD MALT1 ERAP1 STXBP3 DNAH1 EHBP1L1 ARHGEF6 ENTPD4 GRK2
TRIP12 AHNAK TBC1D10C VCPIP1 TMEM273 PIKFYVE FCGR2C RSRP1 ZNF717 LY75 BACH1 MON2 SLC7A6 SCAF11 LCP1 PPM1M SASH3 DCAF8 CTD-2207O23.3 PPTC7 CUL9 ACAP1 IL7R ATXN7 STX16
MAN2C1 SRSF2 CCDC88C MYO1G XRN1 COG5 RASSF5 PIK3R5 LCP2 HECA JAK3 MYO9B SAMD9 RBM39 ZC3H11A SMG1P3 RP11-532L16.1 ZNF280D CCDC88B ATP2A3 STAT3 GAPT EPG5 MARF1 B4GALNT2
ITSN2 NBEAL2 KDM2A MPEG1 BAZ2A ANKRD44 GIMAP8 NIN ACVR1 TRANK1 TAGAP TRIM22 CD3E MED13L CD28 TNFAIP3 TXK SMAP2 EZH1 CDC42SE2 UBA7 EVI2B WDR26 SLFN5 HLA-E
AMY1B CCR12P ZBTB11 ELF1 RBM5 CORO1A ACIN1 PRKCB CERKL ABCA7 CD5 SORL1 PIK3CG FCHSD1 SYNE3 TRA2B DMXL2 STK17B PTPRE MBD4 TYK2 INTS6L EPC1 ADGRE4P NCOA4

Transcription factor: ZNF655 (zinc finger protein 655)
